# wortmannin

Organism: Homo sapiens
Source: DSigDB
Evidence: PubChem bioassay activity

Targets (14):
- NFE2L2 (NFE2 like bZIP transcription factor 2): Potency 3.6626 uM
- HSP90AA1 (heat shock protein 90 alpha family class A member 1): AC50_uM 0.363 uM
- POLI (DNA polymerase iota): Potency 89.1251 uM
- EHMT2 (euchromatic histone lysine methyltransferase 2): Potency 5.0119 uM
- EPAS1 (endothelial PAS domain protein 1): IC50_HIF 7.19 uM; IC50_1_HIF 7.955 uM
- VDR (vitamin D receptor): Potency 50.1187 uM; Potency 70.7946 uM
- THRB (thyroid hormone receptor beta): Potency 35.4813 uM; Potency 44.6684 uM
- MAPT (microtubule associated protein tau): Potency 14.1254 uM; Potency 25.1189 uM
- TDP1 (tyrosyl-DNA phosphodiesterase 1): Potency 0.92 uM; Potency 1.8356 uM
- HNF4A (hepatocyte nuclear factor 4 alpha)
- ABHD5 (abhydrolase domain containing 5, lysophosphatidic acid acyltransferase)
- IL1B (interleukin 1 beta)
- STK33 (serine/threonine kinase 33)
- PLIN5 (perilipin 5)
